GO term: BMP signaling pathway
Species: Xenopus laevis
Database: Gene Ontology annotations
Description: The series of molecular signals initiated by the binding of a member of the BMP (bone morphogenetic protein) family to a receptor on the surface of a target cell, and ending with the regulation of a downstream cellular process, e.g. transcription.
Identifier: GO:0030509
Synonyms: BMP signalling pathway; bone morphogenetic protein signaling pathway; bone morphogenetic protein signalling pathway
Parent terms: is a transforming growth factor beta receptor superfamily signaling pathway; part of cellular response to BMP stimulus
Aspect: biological process
Evidence codes: IEA electronic annotation; IGI genetic interaction; IMP mutant phenotype; ISS sequence or structural similarity; TAS traceable author statement

Genes annotated directly (12):
- ventx1.S (VENT homeobox 1 gene 1 S homeolog): acts upstream of or within, IMP PMID:10330491
- bmp7.L (bone morphogenetic protein 7, gene 1 L homeolog): acts upstream of or within, IEA
- hes4.S (hes family bHLH transcription factor 4 S homeolog): acts upstream of or within, IMP PMID:14681193
- rspo2.L (R-spondin 2 L homeolog): acts upstream of or within, IEA | acts upstream of or within negative effect, IMP PMID:33149137
- bmp7.S (bone morphogenetic protein 7, gene 1 S homeolog): acts upstream of or within, IEA
- ventx3.2.S (VENT homeobox 3, gene 2 S homeolog): acts upstream of or within, IGI with bmp4.S PMID:10446269
- ventx1.2.S (VENT homeobox 1, gene 2 S homeolog): acts upstream of or within, IMP PMID:8557046
- foxf1.S (forkhead box F1 S homeolog): acts upstream of or within, IMP PMID:15229177
- ventx1.L (VENT homeobox 1 gene 1 L homeolog): acts upstream of or within, IMP PMID:11944926
- gdf6.L (growth differentiation factor 6 L homeolog): acts upstream of or within, TAS PMID:32737436 | involved in, TAS PMID:32737436
- bmpr2.S (bone morphogenetic protein receptor type II S homeolog): acts upstream of or within, IEA
- lif.L (LIF, interleukin 6 family cytokine L homeolog): acts upstream of or within positive effect, IMP PMID:30578761

Genes annotated directly: acts upstream of or within, ISS (4):
smad1.S, foxf1.L, smurf1.L, smad1.L
